# phosphotransferase activity, alcohol group as acceptor (GO:0016773)

Organism: Drosophila melanogaster
Source: FlyEnrichr library GO Molecular Function 2018
Set type: genes annotated to a Gene Ontology molecular function

Genes (139):
- Sk1 (Sphingosine kinase 1)
- PyK (Pyruvate kinase)
- IKKbeta (I-kappaB kinase beta)
- Lk6 (Lk6 kinase)
- put (punt)
- Tak1 (TGF-beta activated kinase 1)
- nmo (nemo)
- CG11099 (uncharacterized protein)
- Cdc7 (Cdc7 kinase)
- otk (off-track)
- Nadk1a (NAD kinase 1a)
- Dyrk2 (Dual-specificity tyrosine phosphorylation-regulated kinase 2)
- hppy (happyhour)
- lic (licorne)
- sax (saxophone)
- dop (drop out)
- CG8565 (uncharacterized protein)
- CG7362 (uncharacterized protein)
- Takl2 (Tak1-like 2)
- CkIIbeta (Casein kinase II beta subunit)
- Gk1 (Glycerol kinase 1)
- mTor (mechanistic Target of rapamycin)
- aux (auxilin)
- Sk2 (Sphingosine kinase 2)
- Doa (Darkener of apricot)
- IKKepsilon (I-kappaB kinase epsilon)
- ksr (kinase suppressor of ras)
- bsk (basket)
- Pask (PAS kinase)
- CG1271 (uncharacterized protein)
- Mos (Mos oncogene)
- lok (loki)
- mbt (mushroom bodies tiny)
- polo (polo)
- Hex-C (Hexokinase C)
- rl (rolled)
- bsd (back seat driver)
- ball (ballchen)
- CG3631 (uncharacterized protein)
- ninaC (neither inactivation nor afterpotential C)
- CG17010 (uncharacterized protein)
- Ppat-Dpck (Bifunctional Phosphopantetheine adenylyltransferase - Dephospho-CoA kinase)
- fj (four-jointed)
- CycB3 (Cyclin B3)
- Tssk (Testis-specific serine/threonine kinase)
- CG3534 (uncharacterized protein)
- Cdk1 (Cyclin-dependent kinase 1)
- Dsor1 (Downstream of raf1)
- LIMK1 (LIM domain kinase 1)
- Pi3K68D (Phosphatidylinositol 3-kinase 68D)
- PEK (pancreatic eIF-2alpha kinase)
- grp (grapes)
- tefu (telomere fusion)
- Pi3K92E (Phosphatidylinositol 3-kinase 92E)
- BubR1 (Bub1-related kinase)
- wit (wishful thinking)
- CG31145 (uncharacterized protein)
- gwl (greatwall)
- babo (baboon)
- Myt1 (Myt1)
- fwd (four wheel drive)
- Srpk79D (Serine-arginine protein kinase at 79D)
- hep (hemipterous)
- Takl1 (Tak1-like 1)
- CG9222 (uncharacterized protein)
- CG2964 (uncharacterized protein)
- Nadk2 (NAD kinase 2, mitochondrial)
- Slob (Slowpoke binding protein)
- meng (meng-po)
- Mps1 (Monopolar spindle 1)
- Atg1 (Autophagy-related 1)
- Galk (Galactokinase)
- CycG (Cyclin G)
- Wnk (Wnk kinase)
- Dgkepsilon (Diacyl glycerol kinase epsilon)
- Nadk1b (NAD kinase 1b)
- Rfk (Riboflavin kinase)
- nonC (no-on-and-no-off transient C)
- CG4945 (uncharacterized protein)
- SAK (Sak kinase)
- Tao (Tao)
- CycE (Cyclin E)
- CG7335 (uncharacterized protein)
- cdi (center divider)
- wnd (wallenda)
- Lrrk (Leucine-rich repeat kinase)
- rdgA (retinal degeneration A)
- Dolk (Dolichol kinase)
- CG12229 (uncharacterized protein)
- CG12289 (uncharacterized protein)
- CG3544 (uncharacterized protein)
- Ilk (Integrin linked kinase)
- mei-41 (meiotic 41)
- Pi3K59F (Phosphatidylinositol 3-kinase 59F)
- CycB (Cyclin B)
- Nak (Numb-associated kinase)
- pll (pelle)
- fbl (fumble)
- Hex-t2 (Hexokinase testis 2)
- CG7551 (uncharacterized protein)
- CG13369 (uncharacterized protein)
- Adk3 (Adenosine kinase 3)
- Mvk (Mevalonate kinase)
- Pkn (Protein kinase N)
- cbc (crowded by cid)
- CG31140 (uncharacterized protein)
- CG8298 (uncharacterized protein)
- Gcn2 (Gcn2)
- Aduk (Another Drosophila Unc-51-like kinase)
- CycA (Cyclin A)
- mnb (minibrain)
- Pdxk (Pyridoxal kinase)
- Ssl (Suppressor of Stellate-like)
- Papss (PAPS synthetase)
- CG11249 (uncharacterized protein)
- Wee1 (Wee1 kinase)
- Gk2 (Glycerol kinase 2)
- gek (genghis khan)
- CG7236 (uncharacterized protein)
- Adk2 (Adenosine kinase 2)
- CycD (Cyclin D)
- Hipk (Homeodomain interacting protein kinase)
- Ire1 (Inositol-requiring enzyme-1)
- Prp4k (Pre-mRNA processing factor 4 kinase)
- Pink1 (PTEN-induced putative kinase 1)
- CG7069 (uncharacterized protein)
- eas (easily shocked)
- Eip63E (Ecdysone-induced protein 63E)
- Lkb1 (Lkb1 kinase)
- CG9886 (uncharacterized protein)
- CG42366 (uncharacterized protein)
- Hex-A (Hexokinase A)
- CG2201 (uncharacterized protein)
- Dpck (Dephospho-CoA kinase)
- CycJ (Cyclin J)
- Dgk (Diacyl glycerol kinase)
- Ask1 (Apoptotic signal-regulating kinase 1)
- slpr (slipper)
- MAPk-Ak2 (MAP kinase activated protein-kinase-2)
